Gene set: arthritis, rheumatoid; lupus erythematosus, systemic
Species: Homo sapiens
Database: Harmonizome dataset GAD Gene-Disease Associations
Description: disease cluster belonging to disease group immune (Genetic Association Database)
Set type: disease
Association: gene-disease associations curated from genetic association studies
Measurement: genetic association by data aggregation from genome-wide association and other genetic association studies

Genes (9):
- STAT4 (signal transducer and activator of transcription 4)
- TRAF1 (TNF receptor associated factor 1)
- GIMAP5 (GTPase, IMAP family member 5)
- TNFAIP3 (TNF alpha induced protein 3)
- SERPINE1 (serpin family E member 1)
- IL10RA (interleukin 10 receptor subunit alpha)
- IRF5 (interferon regulatory factor 5)
- FOXJ1 (forkhead box J1)
- CD4 (CD4 molecule)
